Organism: Danio rerio
Source: Alliance of Genome Resources disease annotations
Evidence codes: IEA electronic annotation

Associated genes (2):
- camsap1a (calmodulin regulated spectrin associated protein 1a): implicated via orthology, IEA based on CAMSAP1 (Hsa)
- camsap1b (calmodulin regulated spectrin associated protein 1b): implicated via orthology, IEA based on CAMSAP1 (Hsa)

Disease: complex cortical dysplasia with other brain malformations 12
A complex cortical dysplasia with other brain malformations characterized by severe to profound neurodevelopmental delay with absent speech, central hypotonia, peripheral spasticity, cortical visual impairment, and dysmorphic craniofacial features that has material basis in homozygous or compound heterozygous mutations in the CAMSAP1 gene on chromosome 9q34.
Identifier: DOID:0061141
Synonyms: CAMSAP1-RELATED NEURONAL MIGRATION DISORDER; CDCBM12; CORTICAL DYSPLASIA, COMPLEX, WITH OTHER BRAIN MALFORMATIONS 12
Parent terms: is a autosomal recessive disease; is a complex cortical dysplasia with other brain malformations
